Organism: Homo sapiens
Source: Harmonizome dataset GO Biological Process Annotations 2015
Set type: biological process

Genes (48):
AGT APOE ARC BDNF CAMK2A CAMK2B CNTN2 CPEB1 DBN1 DLG4 DRD2 EGR1 EGR2 EPHB2 GRIK2 GRIN1 GRM5 GSK3B HRAS JPH3 KCNJ10 KIT KRAS NCDN NETO1
NEURL1 NF1 NPTN NRAS NSMF PPFIA3 RAB11A RAB3A RAB3GAP1 RAB5A RAB8A RASGRF1 RIMS1 S100B SHANK3 SHISA9 SNCA STAR SYNGAP1 SYNGR1 SYP UNC13A UNC13B

Gene list: regulation of neuronal synaptic plasticity
A process that modulates neuronal synaptic plasticity, the ability of neuronal synapses to change as circumstances require. They may alter function, such as increasing or decreasing their sensitivity, or they may increase or decrease in actual numbers. (Gene Ontology, GO_0048168)
Link: http://amigo.geneontology.org/amigo/term/GO:0048168
